# PMC7786910-13059 2020 2249 MOESM7 ESM.xlsx-diff Up Old Autr human-ENSEMBL

Organism: Homo sapiens
Source: Enrichr library Rummagene signatures
Set type: gene sets mined from supplementary tables of open-access papers
Resource: https://rummagene.com/

Labelled up (219):
FASTKD1, PTPN11, ONECUT2, ARID1B, JMY, TMEM132C, ZNF451, PLCB1, TTC39B, TLR4, ZC3H8, LNPK, ODF2L, TRIM44, SMC1A, TSHZ1, NR2E1, ZNF667, TMEM213, ZBTB7A, CNOT2, NIPAL2, LHFPL3, XYLB, MINPP1,
PIAS1, AP1AR, IPO9, ADAM23, ANK3, VPS53, ULBP2, IGF1R, ZNF484, LHFPL6, ZKSCAN1, MCFD2, AAK1, MXRA7, TCF4, PLXNA2, TGFB2, GAL3ST3, RIN2, NOL8, NFYA, VEGFA, DPH3, SCLT1, RSRC2,
FLRT2, HIPK2, LATS1, TAB2, CALN1, PDS5B, VTI1A, ERBB4, TLK1, DDX6, MDGA2, BRWD1, THEM4, NETO1, PLCXD3, GPR26, KCNMA1, CPAP, TCAF1, CELF4, SEMA3A, MAGI3, DCAF5, ALG2, PALM2AKAP2,
DPF3, MTERF4, IVD, CFAP91, OPN3, DENND1B, VCF1, TIAL1, MBOAT2, SIRT5, SLC24A2, CSGALNACT1, ATP6V1C1, TMCC1, ROCK2, METTL15, PARG, DRC11, KCTD1, AGAP1, CD24, ZBTB20, YAF2, GABBR2, THUMPD1,
ZSCAN12, EIF4B, PSIP1, CDK5RAP2, FBXO32, ZNF268, SRRM4, NSL1, PMP2, CC2D2B, FEZ1, MTCP1, ZNF248, TSC1, GSTM3, CFLAR, JCAD, CACNG8, HNRNPA3, ZFP14, ELP2, SRGAP3, PLRG1, MLLT3, ULBP3,
DPH3P1, SND1, TRDMT1, KLHL8, MRPS25, CHCHD7, METTL15P1, WDPCP, PNISR, FOXO3, DYNC1LI2, SMG7, CCDC149, NFIC, DPP8, LGI2, ANAPC1, SLIT2, L2HGDH, DDHD1, GLIPR1, FBXL5, CA5B, ZMAT4, TVP23B,
HMGN3, RBM41, SAMD12, DNAJC21, DIO2, CACNG2, MCF2L, LDAH, MGST1, KCNA1, RNF111, RPL37, EPHB1, PTPRD, GRIA4, CFAP44, SPATA2, ANTXR2, ABCA9, CELF1, TVP23C, ST8SIA5, CA10, NAA35, CHURC1-FNTB,
BCLAF3, ZNF277, FNTB, ADGRF5, SLC35A1, PSMG4, PRKCE, PDGFC, NEDD9, DOP1A, DAB2, HS6ST3, KIAA1549L, MNAT1, KLC1, STIM2, XAF1, QTRT2, NECAB1, LRRTM4, KCNB1, ATP13A4, EPB41L1, NUDCD3, NUP88,
ZDHHC21, OPCML, TTF1, CHIC1, FAM169A, ZNF605, ZNF880, ST6GALNAC5, FRMPD4, CRTAP, GDF11, RBM39, SEC23IP, COBL, TVP23C-CDRT4, ZNF207, MTR, ULBP1, PLXNA4

Study: PMC7786910
